# proton-transporting ATP synthase complex

Organism: Aspergillus nidulans FGSC A4
Source: Gene Ontology annotations
Aspect: cellular component
Evidence codes: IBA biological aspect of ancestor; IEA electronic annotation; IGI genetic interaction; ISO sequence orthology

A proton-transporting two-sector ATPase complex that catalyzes the phosphorylation of ADP to ATP during oxidative phosphorylation. The complex comprises a membrane sector (F0) that carries out proton transport and a cytoplasmic compartment sector (F1) that catalyzes ATP synthesis by a rotational mechanism; the extramembrane sector (containing 3 a and 3 b subunits) is connected via the d-subunit to the membrane sector by several smaller subunits. Within this complex, the g and e subunits and the 9-12 c subunits rotate by consecutive 120 degree angles and perform parts of ATP synthesis. This movement is driven by the hydrogen ion electrochemical potential gradient.

Genes annotated directly (3):
- ANIA_00943 (F1F0 ATP synthase subunit g): part of, IBA
- ANIA_11543 (ATP19 family protein): part of, IBA
- atp8: part of, IGI with SGD:S000007267 PMID:7945306; IBA; IEA; ISO PMID:7945306

Genes annotated directly: part of, IEA (4):
- ANIA_06287 (F1F0 ATP synthase subunit 5)
- ANIA_00252 (F1F0 ATP synthase subunit gamma)
- ANIA_11499 (ATP synthase subunit epsilon family protein)
- ANIA_11444 (F1F0 ATP synthase subunit i)

Genes annotated directly: part of, IBA; IEA (12):
- ANIA_01523 (F1F0 ATP synthase subunit alpha)
- ANIA_02315 (F1F0 ATP synthase subunit beta)
- ANIA_06631 (F1F0 ATP synthase subunit d)
- ANIA_10032 (F1F0 ATP synthase subunit delta)
- ANIA_10047 (uncharacterized protein)
- ANIA_10626 (F0F1 ATP synthase subunit alpha)
- ANIA_11303 (ATP synthase subunit e)
- ANID_20004 (hypothetical protein)
- ANID_20010 (ATP synthase subunit 6)
- ANID_20017 (ATP synthase subunit 9)
- atp4 (F1F0 ATP synthase subunit 4)
- atp9

Identifier: GO:0045259
Synonyms: F1-F0 complex; hydrogen-translocating F-type ATPase complex; hydrogen-transporting ATP synthase complex
Parent terms: is a proton-transporting two-sector ATPase complex; is a cation channel complex; is a respiratory chain complex; is a catalytic complex
